# Wnt1 (WNT family member 1)

Organism: Mus musculus
Source: TFLink, small- and large-scale evidence

Targets (4):
Ccnd1 Ccnd3 Cdkn1b Coro1a
